# Refractory Childhood Hodgkin Lymphoma

Organism: Homo sapiens
Source: DisGeNET, all sources
Class: Neoplastic Process

Score below 0.1, mostly text-mined (14):
TNFRSF8, PDCD1, ARR3, CASR, CXADR, JAK2, PRKAR1A, PTPN1, SPG7, NR1I3, TRIM13, SMUG1, CD274, CXADRP1

UMLS: C3897729
